GO term: retina morphogenesis in camera-type eye
Organism: Homo sapiens
Source: Gene Ontology annotations
Aspect: biological process
Evidence codes: IEA electronic annotation; IMP mutant phenotype; ISS sequence or structural similarity
The process in which the anatomical structure of the retina is generated and organized.
Identifier: GO:0060042
Synonyms: retina morphogenesis in camera-style eye; retinogenesis
Parent terms: is a anatomical structure morphogenesis; part of camera-type eye morphogenesis; part of retina development in camera-type eye
Child terms with annotated genes: retina layer formation (19); retinal bipolar neuron differentiation (1); embryonic retina morphogenesis in camera-type eye (6); camera-type eye photoreceptor cell differentiation (13)

Genes annotated directly (6):
- CRB1 (crumbs cell polarity complex component 1): involved in, IEA
- DLL1 (delta like canonical Notch ligand 1): involved in, ISS; IEA
- LRP5 (LDL receptor related protein 5): involved in, IMP PMID:15346351
- MFSD2A (MFSD2 lysolipid transporter A, lysophospholipid): acts upstream of or within, ISS (part of retina morphogenesis in camera-type eye; occurs in camera-type eye)
- PROM1 (prominin 1): involved in, IMP PMID:18654668
- PROX1 (prospero homeobox 1): involved in, ISS PMID:11789987

Further genes annotated to more specific terms (31):
ZHX2 PROX2 MEGF11 RORB SAMD11 SDK2 ATP8A2 DSCAM TFAP2B FOXN4 RBP4 TSPAN12 LHX1 RDH13 PTF1A SOX9 PTPRM HIPK2 CALB1 TFAP2A SAMD7 HIPK1 NRL THY1 BBS4
CRB2 SDK1 SOX8 RS1 RP1 TOPORS
